Organism: Homo sapiens
Source: DisGeNET, all sources
Class: Sign or Symptom

Score 0.3 or more (6):
- CP (ceruloplasmin)
- DRD2 (dopamine receptor D2)
- HTR2A (5-hydroxytryptamine receptor 2A)
- OPRM1 (opioid receptor mu 1)
- PDYN (prodynorphin)
- PPP1R1B (protein phosphatase 1 regulatory inhibitor subunit 1B)

Score 0.1 to 0.3 (1):
SLC25A13

Disease: Asterixis
UMLS: C0232766
